GO term: negative regulation of mitotic cell cycle, embryonic
Species: Macaca mulatta
Database: Gene Ontology annotations
Description: Any process that stops, prevents or reduces the rate or extent of progression through the embryonic mitotic cell cycle.
Identifier: GO:0045976
Synonyms: down regulation of progression through embryonic mitotic cell cycle; down-regulation of progression through embryonic mitotic cell cycle; downregulation of progression through embryonic mitotic cell cycle; negative regulation of embryonic mitotic cell cycle; negative regulation of embryonic mitotic cell cycle progression; negative regulation of progression through embryonic mitotic cell cycle
Parent terms: is a regulation of mitotic cell cycle, embryonic; is a negative regulation of mitotic cell cycle
Regulates: negatively regulates mitotic cell cycle, embryonic
Aspect: biological process
Evidence codes: IEA electronic annotation

Genes annotated directly (2):
- CTNNB1 (catenin beta 1): involved in, IEA
- FZD3 (frizzled class receptor 3): involved in, IEA
